Structure: inferior pharyngeal sensory center
Species: Drosophila melanogaster
Database: Alliance of Genome Resources curated wild-type expression
Description: Region of the subesophageal zone of the adult brain containing terminals of peripheral axons from the inferior branch of the pharyngeal and accessory pharyngeal nerves. Two distinct subregions can be identified: one dorsal to the AMS1 (VPS1) and another medial to AMS1 and dorsal to AMS3 (VPS2).
Identifier: FBbt:00040054
Synonyms: IPhS; ventral pharyngeal sensory center
Parent terms: is a synaptic neuropil subdomain; part of adult gnathal ganglion

Genes expressed here (1):
- Gr66a (Gustatory receptor 66a): (adult stage, in situ reporter) PMID:20878781
